epithelium of corpus epididymis
Mus musculus, Alliance of Genome Resources curated wild-type expression

Identifier: EMAPA:29755
Parent terms: part of corpus epididymis; part of epithelium of epididymis
Aspect: anatomical structure

Genes expressed here (1):
- Tspo (translocator protein): (TS28, immunohistochemistry) PMID:24040265
